# Levonorgestrel

Organism: Homo sapiens
Source: DSigDB
Evidence: PubChem bioassay activity

Targets (4):
- HSPA5 (heat shock protein family A (Hsp70) member 5): Potency 19.9526 uM
- AR (androgen receptor): Ratio Potency (uM) 0.001 uM; Ratio Potency (uM) 0.00142449 uM; Potency 0.0047 uM; Ratio Potency (uM) 0.00617957 uM
- NR3C1 (nuclear receptor subfamily 3 group C member 1): Potency 0.2193 uM; Potency 0.4897 uM; Potency 0.6007 uM
- ESR1 (estrogen receptor 1): Potency 0.0386 uM; Potency 0.3857 uM; Potency 0.4216 uM; Potency 0.4375 uM
